Set: ribosomal small subunit assembly (GO:0000028)
Species: Danio rerio
Database: FishEnrichr library GO Biological Process 2018
Set type: genes annotated to a Gene Ontology biological process

Genes (15):
- abt1 (activator of basal transcription 1)
- eral1 (Era like 12S mitochondrial rRNA chaperone 1)
- mrps11 (mitochondrial ribosomal protein S11)
- mrps7 (mitochondrial ribosomal protein S7)
- pwp2h (PWP2 small subunit processome component)
- rps10 (ribosomal protein S10)
- rps14 (ribosomal protein S14)
- rps15 (ribosomal protein S15)
- rps19 (ribosomal protein S19)
- rps27
- rps27l (ribosomal protein S27 like)
- rps28 (ribosomal protein S28)
- rps5 (ribosomal protein S5)
- rpsa (ribosomal protein SA)
- rrp7a (ribosomal RNA processing 7 homolog A)
